Organism: Homo sapiens
Source: miEAA, miRWalk Organs mature

microRNAs (5):
- hsa-miR-143-3p
- hsa-miR-181c-5p
- hsa-miR-221-3p
- hsa-miR-27b-3p
- hsa-miR-513a-5p

microRNA set: Jurkat Cells
